Cell type: Cancer stem cell, Undefined, Lentigo Maligna Melanoma
Species: Homo sapiens
Database: CellMarker 2.0
Papers: Identification of progenitor cancer stem cell in lentigo maligna melanoma. Dermatologic therapy 2008 (PMID 18727808)
Tissue: Undefined
Condition: Lentigo Maligna Melanoma

Marker genes (2):
- CD34 (CD34 molecule): experiment (PMID 18727808)
- PROM1 (prominin 1): reported as CD133; experiment (PMID 18727808)
